# negative regulation of neuron apoptotic process

Organism: Homo sapiens
Source: miEAA, miRPathDB GO Biological process mature

microRNAs (17):
hsa-miR-422a, hsa-miR-199a-5p, hsa-miR-139-5p, hsa-miR-143-3p, hsa-miR-6755-5p, hsa-miR-145-5p, hsa-miR-155-5p, hsa-miR-3659, hsa-miR-200b-3p, hsa-miR-153-3p, hsa-miR-6881-5p, hsa-miR-206, hsa-miR-490-5p, hsa-miR-200c-3p, hsa-miR-429, hsa-miR-126-3p, hsa-miR-181a-5p
